# regulation of protein localization to cell surface (GO:2000008)

Organism: Rattus norvegicus
Source: miEAA, GO Annotations indirect mature

microRNAs (1):
rno-miR-200a-3p
